OPM-2
Homo sapiens, Enrichr library DepMap WG CRISPR Screens Sanger CellLines 2019

Set type: genes whose CRISPR knockout reduces the fitness of a cancer cell line
Resource: https://depmap.org/

Genes (423):
ACAP2, ACIN1, ACO2, ACTR3C, ADAM21, ADAR, ADIPOR2, AGAP7P, AHCY, AHR, AHSA1, AIRIM, AK2, AK4, AKTIP, ALDH9A1, ALG9, AMD1, AP1S2, ARHGAP11A, ARHGAP30, ARHGEF11, ARID2, ARPC1A, ASPM,
ATF4, ATG9A, ATIC, ATL2, ATP2C1, ATP5F1B, ATP5PB, ATP5PO, ATP8B2, BAMBI, BMI1, BRD2, BTAF1, BTBD7, BTF3, CAB39, CACYBP, CAD, CAND1, CBFB, CCNC, CCND2, CD3D, CDAN1, CDC50A,
CDIN1, CDK12, CDK5RAP3, CDK6, CENPQ, CEP192, CEP55, CFAP20, CFL1, CFLAR, CHD4, CHORDC1, CIT, CITED2, CLASRP, CMC2, COASY, COG3, COMMD3, COX20, COX7C, COXFA4, CPOX, CRIPTO, CTAG1B,
CTBP1, CTDNEP1, CTPS1, CTU2, CXCL2, CYCS, DDA1, DDX1, DDX11, DDX19A, DDX39A, DDX3X, DDX55, DEFB103A, DEFB103B, DHODH, DHX30, DLST, DNAJB6, DNAJC9, DNMT1, DPM3, DPY30, DROSHA, EAPP,
EEF1G, EFNA3, EFR3A, EIF2B1, EIF3K, EIF3L, EIF4G1, EIF4H, ELF2, ELOF1, ELP5, EMC3, EMC7, ENAH, EP300, EPC1, EXOC1, EXOC2, EXOSC10, F8A3, FAM204A, FAM50A, FBXO42, FECH, FGFR3,
FLVCR1, FOXK1, FPGS, FRG1, FTSJ3, FURIN, FXN, G3BP2, GAPDH, GCLC, GFER, GFPT1, GLRX3, GLRX5, GMNN, GNB1L, GNPNAT1, GOLGA6B, GOLGA8M, GPHRA, GPI, GPX4, GTF2H2, GTF2H3, GTF3C3,
H2AB1, H2AC12, H2AC7, H2AZ1, H2BC18, H4C11, HEATR3, HEPN1, HK2, HMGB3, HMHB1, HNRNPD, HSCB, HSF1, HSP90AA1, HSP90B1, HSPD1, HUS1, HUWE1, IDI1, IGF1R, IKZF1, IL6ST, IL9R, ING3,
IPPK, IRF2, IRF4, ISY1-RAB43, KDM5C, KDM8, KDSR, KEAP1, KHDC4, KIF14, KRAS, KRT86, KRTAP10-4, KRTAP9-2, KRTCAP2, LAMTOR1, LAMTOR2, LAMTOR4, LAMTOR5, LIMS4, LRP8, LRPAP1, LSM14A, LYRM7, LYSET,
MANF, MAP1LC3B, MARCHF5, MARS2, MBNL1, MBTPS1, MBTPS2, MCL1, MED1, MED12, MED16, MED19, MED23, MED24, MED26, MED29, MEF2C, METTL17, METTL3, MIB1, MIOS, MIS18BP1, MIX23, MLST8, MMS19,
MOB4, MPHOSPH6, MRGBP, MRPL17, MRPL35, MRPL43, MRPL45, MRPS2, MRPS28, MRPS31, MRPS33, MRPS35, MT1B, MT1H, MT1HL1, MTHFD1, MTPAP, MVD, NAA16, NAA25, NAA30, NAMPT, NASP, NBAS, NDC1,
NDOR1, NISCH, NMT1, NOL11, NOP53, NOP9, NT5C3A, NXF2, OAZ1, OGDH, OIP5, ORC3, OSBP, OTUD6B, PA2G4, PAXBP1, PDCD10, PDS5A, PELO, PFAS, PFN1, PIGC, PIGH, PIGY, PIK3CA,
PIM2, PLGLB1, PNMA6A, POLR2M, POT1, POU2AF1, POU5F1, PPIL1, PPP1R14B, PPP1R15B, PPP2R3C, PRDM1, PRDX3, PRDX6, PRKAR1A, PRPF39, PSTK, PTPA, PUM3, QTRT1, RAB14, RAB18, RAB1A, RAB6A, RAD9A,
RBSN, RFK, RGPD2, RHBDF1, RHCE, RIC1, RNASEK, RPN1, RPN2, RPP25L, RPS19BP1, RRAGA, RTCB, RUNX1, RUNX2, RWDD4, SASS6, SCAP, SCGB1C1, SCLY, SCYL3, SDHB, SEC63, SEPHS2, SEPSECS,
SERBP1, SHQ1, SINHCAF, SLC25A22, SLC25A38, SLC25A5, SLC2A1, SLC33A1, SLC38A2, SLC3A2, SMAD7, SMARCD1, SMG7, SMS, SNAP23, SOD2, SRSF6, SSX3, STIL, STK11, STN1, STX4, STXBP3, SUGT1, SUMO2,
SUPT4H1, SUPT7L, SYVN1, TADA2B, TAF13, TAF2, TAF5, TAF6L, TAF8, TCF12, TCF3, TEDC1, TEN1, TFDP1, THBS3, THG1L, TIPARP, TMEM121, TMEM258, TOMM20, TPI1, TRA2B, TRPM7, TTC4, TTF2,
TUFM, UBA5, UBE2N, UFC1, UFL1, UFM1, UGT2A3, UMPS, UPK3BL1, UQCRC1, UQCRQ, UROD, UROS, USP36, USP7, VCX, VDAC2, VDAC3, VHL, VPS16, VPS35, VPS53, VPS54, VTI1B, WARS2,
WDR24, WDR55, WDR7, WNK1, XCL1, XRCC2, XRCC3, YARS2, YIPF5, YPEL5, YWHAZ, ZBTB2, ZBTB38, ZCRB1, ZFC3H1, ZMAT5, ZNF141, ZNF217, ZNF281, ZNF320, ZNF417, ZNF705D, ZNHIT1
